PMC10148153-mmc1.xlsx-JIMT1 Trap Vs Wt UP BioRep 3-Unnamed 22
Homo sapiens, Enrichr library Rummagene signatures

Study: PMC10148153
Set type: gene sets mined from supplementary tables of open-access papers
Resource: https://rummagene.com/

Labelled up (602):
ABCD1, ABCE1, ABCF2, ABCF2-H2BK1, ABI1, ABRACL, ABTB2, ACBD5, ACOT7, ACOX1, ACTR1A, ACTR1B, ACTR2, ACYP2, ADD3, ADRM1, AFAP1L2, AGK, AGPS, AHCTF1, AHCYL1, AK2, AKAP8, AKAP8L, AKT2,
ALDH18A1, ALDH9A1, ALYREF, ANKRD13A, ANKRD17, ANP32B, ANXA11, ANXA5, ANXA8, ANXA8L1, AP2B1, API5, APOL1, APOL2, ARF4, ARF5, ARFGEF2, ARHGAP12, ARHGEF7, ARL8B, ARMC10, ARPC5L, ASAP1, ATAD3A, ATAD3B,
ATAD3C, ATP13A1, ATP1A1, ATP2B4, ATP5MF, ATP6V1G2, BCAP31, BCAR1, BCAR3, BCL10, BET1, BOD1L1, BPTF, C1QBP, CALD1, CAPZB, CASP8, CAT, CAV1, CAV2, CCT7, CD2AP, CD44, CDCP1, CDIPT,
CDK11A, CDK11B, CDKAL1, CHAMP1, CHCHD4, CHMP1A, CHMP2B, CHORDC1, CHTF18, CIAO1, CIAO3, CISD2, CIZ1, CKM, CLCC1, CLMN, CLPX, CMBL, CNDP2, CNOT7, COASY, COPE, COPG1, CORO1B, CORO7,
COTL1, COX17, CPPED1, CPSF7, CSNK1A1, CSNK2A1, CSNK2A3, CSRP2, CSTF2, CTNNB1, CUL4A, CYCS, CYRIB, DAD1, DAZAP1, DCTPP1, DDB1, DDRGK1, DDX20, DDX27, DDX47, DDX52, DDX54, DDX60, DERA,
DGAT1, DHRS2, DIS3, DLG5, DNAJA2, DNAJB1, DNAJC9, DOLK, DPM1, DRG2, DST, DTX3L, DUT, DVL2, DYNC1I2, DYNC1LI2, EBP, ECI2, EEF1D, EEF1G, EFHD1, EFR3A, EGFR, EHD1, EHD4,
EIF2AK3, EIF2AK4, EIF2B1, EIF2B2, EIF3M, EIF4A3, EIF4E, EIF4G1, EIF5A, EIF5AL1, ELAVL1, EPB41, EPB41L1, EPHA2, ERBB2, ERCC2, ERI3, ERP44, ESRP1, EXD2, EXOC2, FADS3, FAHD2A, FAHD2B, FANCI,
FARP1, FARSA, FASTKD2, FKBP4, FKBP8, FLOT1, FOXK1, FRYL, FSCN1, FUBP1, FYTTD1, GAN, GAPDH, GCC2, GDI2, GET4, GGA3, GIT1, GLUL, GMPS, GNB1L, GPATCH1, GPD2, GPI, GPRC5A,
GPS1, GRWD1, GSK3B, GTF2I, GULP1, H1-5, H2BC18, HADHB, HAL, HBS1L, HCCS, HDAC4, HERC1, HINT1, HIP1R, HLCS, HLTF, HNRNPA0, HNRNPH2, HNRNPM, HPCAL1, HPRT1, HSBP1, HSD17B10, HSPB8,
HYOU1, IDH2, IDH3A, IDH3B, IFIT2, IMMT, INF2, INTS12, INTS2, INTS4, IQGAP3, IRAK1, ITGA3, ITGB4, KHDRBS1, KIF13A, KIF2C, KIF3A, KIF3B, KPNA2, KPNB1, KRT6A, KRT6B, KRT6C, KRT77,
KRT78, KRT80, KRT9, KTN1, LAP3, LDAF1, LETM1, LMAN1, LNPEP, LPCAT3, LRRC47, LRRFIP1, LRWD1, LSM14B, LTN1, LYPLA1, MAGED1, MAGED2, MAN1B1, MAP1B, MAP2K1, MAP2K2, MAP2K3, MAP4K4, MAP7D3,
MAPK1, MAPK1IP1L, MAPK3, MARK2, MAVS, MBOAT7, MDH2, MECP2, MEMO1, METAP1, MFF, MICU1, MINK1, MMS19, MOCS2, MPDU1, MPZL1, MRPL16, MRPS11, MRPS22, MRPS27, MRTFA, MRTFB, MSH2, MSH6,
MSN, MT-ND4, MTAP, MTDH, MTPAP, MXRA7, MYH10, MYH14, MYL6, MYPN, NADSYN1, NAMPT, NANS, NCAPG, NCKAP1, NCLN, NCOA2, NDUFA13, NDUFV2, NEBL, NECAP2, NEDD9, NFKB2, NHERF1, NKRF,
NLRP2, NLRP7, NNT, NOL11, NOL9, NOM1, NONO, NOPCHAP1, NPEPPS, NQO1, NRBF2, NSDHL, NSF, NSRP1, NSUN2, NUBP2, NUDT5, NUP133, NUP153, NUP155, NUP160, NUP188, NUP54, NUP62, NXF1,
OLA1, ORMDL3, OSBPL10, OSBPL11, P4HB, PAK2, PARP12, PARP14, PARP9, PCBP1, PCDH1, PDCD11, PDHB, PDHX, PDIA4, PELO, PEX19, PFN1, PGAM5, PGAP3, PGK1, PGM3, PHF5A, PHLDB2, PIGK,
PIK3C2A, PIK3CB, PIK3R4, PJA2, PKP3, PLCG1, PLOD2, PLRG1, PMM2, PNP, POF1B, POLDIP3, POR, PPIB, PPIL1, PPL, PPME1, PPP1CB, PPP2CA, PPP2R1A, PPP2R5D, PRKCD, PRKD2, PRMT5, PRP4K,
PRPF31, PRPF6, PRPS2, PSMA4, PSMC1, PSMC2, PSMC5, PSMD4, PTBP3, PTGR3, PTK2, PTK2B, PTPN2, PTRH2, PUS1, PXN, PYCR2, RAB21, RAB3B, RAB3D, RAB43, RAB5C, RAB9A, RAC1, RAD50,
RAI14, RANBP2, RBFOX2, RBM3, RBM4, RBM6, RBMX, REXO2, RFC1, RHOT1, RICTOR, RNF113A, ROCK1, RPL11, RPL17, RPL18, RPL19, RPL26, RPL26L1, RPL31, RPL8, RPLP0, RPLP0P6, RPN2, RPRD1B,
RPS10, RPS13, RPS18, RPS19, RPS20, RPS21, RPS24, RPS27L, RPS28, RPS29, RPS3A, RRP1, RSAD2, RTF1, RUFY1, RUFY2, S100A11, S100A6, S100A9, SACK1G, SAP18, SARS2, SBSN, SCD, SCFD1,
SEC31A, SENP2, SERPINB1, SERPINB5, SFN, SGPP1, SHC1, SIRPA, SLC16A1, SLC1A5, SLC20A2, SLC25A3, SLC25A4, SLC2A1, SLC35A3, SLC35B2, SLC35E1, SLC39A10, SLC4A7, SLC7A5, SLTM, SMARCD2, SMC4, SMYD5, SNAP29,
SNRPC, SNRPD2, SNX2, SNX6, SPCS2, SPCS3, SPRR1B, SPTLC1, SRPK1, SRSF6, SRSF7, STAT3, STBD1, STIM2, STK3, STXBP2, STXBP3, SUCLA2, SUCO, SUN1, SUN2, SYNJ2, TACC2, TAF4, TAP1,
TBC1D8, TBL3, TCEAL3, TCEAL5, TENM2, TEX10, TFB1M, TGM3, THOP1, TIMM44, TIMM50, TK1, TKT, TLCD3A, TMCC3, TMEM209, TMEM33, TMEM40, TMPO, TMSB10, TMSB4X, TNFAIP2, TNS3, TOE1, TOMM22,
TOMM40, TPD52L1, TPP2, TPT1, TPT1P8, TRAM1, TRAPPC2L, TRMT5, TRPM4, TTLL12, TUBA4A, TXNL1, TXNRD1, U2AF2, UAP1, UBA6, UBAC2, UBE3C, UBE4A, UBXN1, UBXN4, UBXN7, UEVLD, UFL1, UFM1,
UPF2, UQCRFS1, UQCRFS1P1, USP16, VAMP3, VCP, VMA12, VMA22, VPS13D, WARS1, WASF2, WDR11, WDR18, WDR37, WDR44, WWOX, XPO7, XPR1, XRN1, YARS1, YIF1A, ZC3H18, ZC3H7A, ZMYM3, ZNF207,
ZNFX1, ZW10
